# negative regulation of cardiac muscle hypertrophy in response to stress

Organism: Canis lupus familiaris
Source: Gene Ontology annotations
Aspect: biological process
Evidence codes: IEA electronic annotation

Any process that stops, prevents or reduces the frequency, rate or extent of cardiac muscle hypertrophy in response to stress.

Genes annotated directly (2):
- ATP2B4 (ATPase plasma membrane Ca2+ transporting 4): involved in, IEA
- LMNA (lamin A/C): involved in, IEA

Identifier: GO:1903243
Synonyms: down regulation of cardiac muscle hypertrophy in response to stress; down-regulation of cardiac muscle hypertrophy in response to stress; downregulation of cardiac muscle hypertrophy in response to stress
Parent terms: is a negative regulation of cardiac muscle hypertrophy; is a negative regulation of cardiac muscle adaptation; is a regulation of cardiac muscle hypertrophy in response to stress
Regulates: negatively regulates cardiac muscle hypertrophy in response to stress
